Organism: Homo sapiens
Source: miEAA, TransmiR Transcription factors precursor

microRNAs (1):
hsa-mir-4485

microRNA set: NFAT5
